Organism: Rattus norvegicus
Source: Rat Genome Database disease ontology annotations
Evidence codes: ISO sequence orthology; ISS sequence or structural similarity

Genes annotated directly (1):
- Twnk (twinkle mtDNA helicase): ISO from CTD; ISO from OMIM; ISO from ClinVar PMID:003; 1 more

Disease: autosomal dominant progressive external ophthalmoplegia with mitochondrial DNA deletions 3
A chronic progressive external ophthalmoplegia that has material basis in heterozygous mutation in the TWNK gene on chromosome 10q24.31.
Identifier: DOID:0111520
Synonyms: PEOA3; progressive external ophthalmoplegia, autosomal dominant 3
Parent terms: is a autosomal dominant disease; is a chronic progressive external ophthalmoplegia
